Organism: Bos taurus
Source: Gene Ontology annotations
Aspect: cellular component
Evidence codes: IBA biological aspect of ancestor

Genes annotated directly (2):
- KMT2E (lysine methyltransferase 2E (inactive)): part of, IBA
- SETD5 (SET domain containing 5): part of, IBA

GO term: Set3 complex
A histone deacetylase complex that is involved in transcriptional regulation. In S. cerevisiae, this complex consists of Set3p, Snt1p, Hos4p, Sif2p, Cpr1p, Hos2p, and Hst1p.
Identifier: GO:0034967
Synonyms: HDAC3 complex; SET3C
Parent terms: is a histone deacetylase complex; part of nuclear chromosome; part of chromatin
